Organism: Homo sapiens
Source: Rat Genome Database disease ontology annotations
Evidence codes: IAGP association of genotype and phenotype; ISO sequence orthology

Genes annotated directly (3):
- CFH (complement factor H): susceptibility, IAGP PMID:23497844
- IFNG (interferon gamma): ISO PMID:9797675
- IL10 (interleukin 10): IAGP PMID:21357402

Further genes annotated to more specific terms (88):
THBD, VEGFA, ERAP1, IL4, IL6, PSTPIP1, AHR, CCR1, CCR2, CFB, PTPN22, NOS2, HLA-DQB1, TNFRSF1A, APOA1, CCL3, CAT, CD40LG, TLR2, IKBKG, EDN1, TLR4, FCGR3A, IL2, ADA2,
APOB, PON1, FAS, ACE, ITGAL, IL18, NOD2, ABCB1, MMP2, HMOX1, MBL2, SLC11A1, CCR5, ADIPOQ, KLRC4, ITGAM, C3, CPB2, AKR1B1, VIM, IL1A, VWF, COL2A1, IL21R, TNF,
ICAM1, ITGB2, CD59, PSORS1C1, MIR155, ERAP2, MEFV, IRF8, STAT4, MMP9, NAT2, DHCR7, IL17A, ITGA2, CDK6, IL23R, TGFB1, FUT2, IL18R1, NOS3, CCL5, HLA-DRB1, IL1RN, SERPINE1, PROZ,
SERPINF1, IL1B, NLRP3, VDR, CYP1A1, HLA-B, TLR3, CXCL8, CTLA4, STAT3, CCL2, CRP, SOD1

Disease: panuveitis
An uveitis that is characterized by inflammation of all layers of the uvea (middle layer) of the eye, which includes the iris, ciliary body, and choroid.
Identifier: DOID:12030
Synonyms: diffuse uveitis
Parent terms: is a uveitis
Child terms with annotated genes: sympathetic ophthalmia (1); posterior uveitis (12); anterior uveitis (87)
